Organism: Homo sapiens
Source: Enrichr library DepMap CRISPR GeneDependency CellLines 2023
Set type: genes whose CRISPR knockout reduces the fitness of a cancer cell line
Resource: https://depmap.org/

Genes (344):
AASDHPPT, ADAM11, ADAT3, AGAP2, AK2, ANKRD49, APEX2, APH1A, ARF1, ARF6, ARHGAP11A, ARHGEF7, ARID2, ARMC5, ARPC2, ARPC5, ASPM, ATAD5, ATG9A, ATP23, ATP5ME, ATP5MG, ATXN10, B3GALT6, B3GAT3,
BBLN, BCDIN3D, BICDL2, BIRC6, BLTP2, BRAT1, BRK1, C11orf68, C1orf122, C9orf78, CACNB3, CAND1, CCDC6, CCS, CD44, CDC25A, CDK6, CEPT1, CERS2, CHD8, CLK2, CMC1, CMIP, CNN2, CNOT9,
COIL, CRK, CRYGD, CSDE1, CSH2, CTAGE9, CTDNEP1, CUL2, DAXX, DCAF12, DDX1, DDX28, DICER1, DLG5, DNAJC13, DNLZ, DOLK, DPM1, DPM2, DPM3, DPY19L2, EDC4, EEF1AKMT3, EEFSEC, EFNA3,
EFR3A, EGLN1, EGR2, EHMT2, EIF3L, EIF4E2, EIF5B, EIPR1, ELAVL1, ENO1, EPOP, EXT1, EXT2, EXTL3, FAAH, FAAP20, FADD, FAM171A2, FAM229A, FERMT2, FGF19, FGFR1, FIS1, FNDC3B, FOSL1,
FOXC2, FOXO3B, FRS2, FZR1, GABARAP, GADD45GIP1, GANAB, GET4, GGNBP2, GNB1, GOLGA8N, GOLGA8R, GPAT2, GPI, GRN, H2BC26, H3-4, HEXIM1, HMGN1, HNRNPA2B1, HOXC13, HSPA13, HSPA14, ICE2, IGF1R,
IGLON5, IMPDH2, INHBE, INTS14, INTS15, ITGAV, ITGB5, JMJD6, JTB, JUN, KCNK7, KCTD10, KDM8, KIF18B, KIF2C, KIFC1, KLF16, KMT5B, KPNA2, KRABD5, KRAS, KRT33A, KRTAP19-3, KRTAP4-9, KRTAP5-3,
KRTAP9-6, LAGE3, LAMTOR4, LARP1, LARP4, LIF, LIG1, LMNA, LSM14A, LTB4R2, MAEA, MANF, MAP3K11, MAPKAP1, MAPRE1, MARCHF5, MARCHF9, MARCKS, MARK2, MEAF6, MEN1, METTL1, MLX, MRE11, MRPL11,
MRPL58, MSL1, MXRA7, NAA40, NACA2, NACC1, NCKAP1, NDE1, NDUFA13, NDUFAF3, NFE2L3, NME2, NSUN4, NUDCD2, NUDT16L1, NUP35, NUP58, OR4C46, OR6C6, OR8I2, OST4, OTUB1, PAK2, PALB2, PARN,
PC, PCNX3, PDCD5, PDCL, PDCL3, PDGFRB, PFDN4, PHF23, PI4KB, PKN2, PLEKHM1, PNKP, POC1A, POLR1G, POM121, POT1, POU2F1, PPP1R35, PPP2R5E, PRDM10, PRDX1, PRKAR2A, PROCA1, PSTK, PTCD1,
PTPN1, PTPRF, PTTG1, PUM1, RAB6A, RANBP1, RANBP3, RB1CC1, RBM18, RBM33, RCOR2, RELA, REV1, RGP1, RICTOR, RIPK3, RNF123, RNF168, RNF40, RNH1, RPL41, RPP25L, RRAGC, RSAD1, RSPH9,
RTTN, SAMD14, SCNM1, SEC62, SEPSECS, SETD5, SGPP1, SHOC2, SIGLEC11, SINHCAF, SLC25A38, SLC35B2, SLMAP, SMIM3, SNRNP48, SOCS3, SPAG5, SPCS1, SPMAP1, SPTSSA, SRPK1, SRRM2, SSBP3, SSR2, TACC3,
TAF1D, TCERG1, TECR, TEDC1, TEDC2, TFAP4, THOC6, TIAL1, TIMM8A, TIPARP, TLN1, TMCO6, TNPO1, TOMM70, TOR2A, TPRKB, TRAF2, TRAM2, TRIO, TRIP13, TRIR, TRMT6, TRMT61A, TSC22D2, TSEN34,
TSFM, TSPYL5, TUBB4B, TUBD1, TUBE1, TXNDC9, TXNRD1, UBA5, UBA6, UBALD2, UBE2H, UBE2S, UBE2Z, UFC1, UFL1, UFM1, USE1, UTP14A, VCL, VEZF1, VEZT, VPS4A, VPS52, VPS53, VPS54,
WAC, WDR26, WDR59, WDR73, WWTR1, XRCC2, XYLT2, YAP1, YIPF3, ZC3H13, ZEB1, ZFC3H1, ZFP36L1, ZNF143, ZNF236, ZNF511, ZNF593, ZNF91, ZNRD2

Set: UPCI-SCC-029A
